Compounds and their targets, DGIdb
Organism: Homo sapiens

PMID25666693-Compound-130: TRPV1 (TTD)
PMID25666693-Compound-134: TRPV1 (TTD)
PMID25666693-Compound-135: TRPV1 (TTD)
PMID25666693-Compound-137: TRPV1 (TTD)
PMID25666693-Compound-14: TRPV1 (TTD)
PMID25666693-Compound-143: TRPV1 (TTD)
PMID25666693-Compound-148: TRPV1 (TTD)
PMID25666693-Compound-150: TRPV1 (TTD)
PMID25666693-Compound-153: TRPV1 (TTD)
PMID25666693-Compound-156: TRPV1 (TTD)
PMID25666693-Compound-158: TRPV1 (TTD)
PMID25666693-Compound-19: TRPV1 (TTD)
PMID25666693-Compound-28: TRPV1 (TTD)
PMID25666693-Compound-36: TRPV1 (TTD)
PMID25666693-Compound-37: TRPV1 (TTD)
PMID25666693-Compound-38: TRPV1 (TTD)
PMID25666693-Compound-40: TRPV1 (TTD)
PMID25666693-Compound-43: TRPV1 (TTD)
PMID25666693-Compound-46: TRPV1 (TTD)
PMID25666693-Compound-49: TRPV1 (TTD)
PMID25666693-Compound-51: TRPV1 (TTD)
PMID25666693-Compound-54: TRPV1 (TTD)
PMID25666693-Compound-56: TRPV1 (TTD)
PMID25666693-Compound-57: TRPV1 (TTD)
PMID25666693-Compound-62: TRPV1 (TTD)
PMID25666693-Compound-69: TRPV1 (TTD)
PMID25666693-Compound-7: TRPV1 (TTD)
PMID25666693-Compound-71: TRPV1 (TTD)
PMID25666693-Compound-76: TRPV1 (TTD)
PMID25666693-Compound-80: TRPV1 (TTD)
PMID25666693-Compound-84: TRPV1 (TTD)
PMID25666693-Compound-85: TRPV1 (TTD)
PMID25666693-Compound-86: TRPV1 (TTD)
PMID25666693-Compound-91: TRPV1 (TTD)
PMID25666693-Compound-94: TRPV1 (TTD)
PMID25666693-Compound-97: TRPV1 (TTD)
PMID25666693-Compound-98: TRPV1 (TTD)
PMID25666693-Compound-10: TRPV1 (TTD)
PMID25666693-Compound-105: TRPV1 (TTD)
PMID25666693-Compound-107: TRPV1 (TTD)
